# DTL (denticleless E3 ubiquitin protein ligase adapter) (part 3 of 4)

Organism: Homo sapiens
Source: GTRD 20.06
Method: at least one ChIP-seq meta-cluster of the factor in the promoter, -1000 to +100 bp from the transcription start site

Bound genes, continued:
EWSR1, EXOC3L1, EXOC6B, EXOC7, EXOSC10, EXOSC4, EXPH5, EXT1, EXT2, EXTL3, EYA1, EYA2, EZH1, F2, F2RL1, FAAP100, FABP3, FABP5P6, FABP6, FADD, FADS1, FADS2, FADS3, FAF2, FAIM2,
FAM107B, FAM110B, FAM117A, FAM131A, FAM131C, FAM135B, FAM138B, FAM13A, FAM13C, FAM149B1, FAM151A, FAM151AP1, FAM167A, FAM169A, FAM169BP, FAM170B, FAM174B, FAM178B, FAM186B, FAM193B, FAM20A, FAM219A, FAM219B, FAM220A, FAM221B,
FAM222B, FAM227A, FAM228B, FAM237A, FAM237B, FAM239C, FAM242A, FAM30A, FAM3D, FAM50A, FAM53B-AS1, FAM66C, FAM81A, FAM89A, FAM90A1, FAM91A1, FANCD2, FANCD2OS, FANCG, FAP, FARP2, FASTKD2, FAXC, FAXDC2, FBF1,
FBH1, FBLIM1, FBLN1, FBLN2, FBLN5, FBN3, FBP1, FBP2P1, FBRS, FBRSL1, FBXL15, FBXL6, FBXO10, FBXO17, FBXO21, FBXO24, FBXO32, FBXO38, FBXO40, FBXO41, FBXO9, FBXW12, FBXW4, FCER1G, FCER2,
FCHSD1, FCMR, FCRL2, FCRL3, FCSK, FDFT1, FDPS, FEN1, FER1L4, FERMT2, FERMT3, FERRY3, FEV, FEZ2, FGD1, FGD3, FGF1, FGF12, FGF6, FGFR1, FGFR2, FGGY, FGR, FHAD1, FIBCD1,
FIBP, FIG4, FILIP1L, FITM1, FITM2, FIZ1, FKBP11, FKBP1B, FKBP4, FKBP5, FKBP7, FKBP8, FKBPL, FKRP, FKTN-AS1, FLACC1, FLAD1, FLCN, FLG-AS1, FLI1, FLJ12825, FLJ13224, FLJ16779, FLJ30679, FLNA,
FLNB, FLNC, FLOT1, FLRT1, FLRT2, FLT3LG, FLVCR2, FLYWCH1, FMNL1, FMO2, FMO9P, FN1, FN3KRP, FNDC1-IT1, FNDC3B, FNDC5, FNDC8, FNDC9, FNTB, FOLR1, FOSB, FOSL2, FOXF2-DT, FOXJ3, FOXN1,
FOXN4, FOXO1, FOXO6-AS1, FOXP3, FOXP4, FOXR1, FOXRED1, FOXS1, FP565171.1, FPR1, FPR2, FRAS1, FRAT1, FREM1, FRG1BP, FRG1CP, FRG1FP, FRMD4A, FRMD8P1, FRMPD1, FRMPD2, FRMPD3, FSCN2, FSCN3, FSIP2,
FST, FSTL1, FSTL4, FTHL17, FTL, FTO, FTSJ1, FTSJ3, FUBP1, FUBP3, FUCA1, FURIN, FUS, FUZ, FXR2, FXYD1, FXYD3, FXYD4, FXYD5, FYCO1, FYN, G6PD, GAA, GAB4, GABARAPL3,
GABBR1, GABBR2, GABRB2, GABRB3, GABRG2, GABRG3, GABRP, GABRR2, GACAT1, GACAT3, GAD1, GAK, GAL3ST1, GAL3ST4, GALNT10, GALNT12, GALNT14, GALNT15, GALNT6, GALNT7, GALNT8, GALP, GALT, GAN, GANAB,
GAP43, GAPDHS, GARIN3, GARIN5A, GARIN6, GARNL3, GAS2L2, GASK1B-AS1, GAST, GATA1, GATAD1, GATB, GBA1, GBA1LP, GBA2, GBA3, GC, GCC1, GCGR, GCK, GCKR, GCLC, GCN1, GCNA, GCNT1,
GCSAM, GDAP1, GDF11, GDF2, GDF6, GDI1, GDI2, GDPD2, GDPD3, GDPD4, GDPD5, GEMIN4, GET3, GET4, GFAP, GFI1, GFI1B, GFOD2, GFY, GGA3, GGN, GGNBP2, GGT7, GH2, GHRHR,
GHRLOS, GHSR, GIGYF2, GIPC2, GIPR, GIT1, GJA4, GJA5, GJB1, GJC1, GLCE, GLI1, GLI2, GLI4, GLMP, GLRA1, GLS2, GLT1D1, GLT8D1, GLUL, GLYCTK, GLYR1, GM2A, GMCL1, GMDS-DT,
GMEB2, GMPPA, GNA15, GNAI2, GNAO1, GNAS, GNB3, GNE, GNG2, GNG8, GNL1, GNL3L, GNLY, GNPAT, GNRH2, GOLGA2, GOLGA2P11, GOLT1A, GON7, GOSR1, GOT1L1, GOT2P1, GP1BA, GP2, GP5,
GPAM, GPANK1, GPAT4, GPBP1, GPBP1L1, GPC1, GPC2, GPD1, GPHA2, GPHN, GPI, GPR101, GPR139, GPR141, GPR146, GPR161, GPR162, GPR17, GPR179, GPR199P, GPR3, GPR4, GPR68, GPR87, GPRASP1,
GPRC5A, GPRC5C, GPRIN2, GPSM2, GPT2, GPX3, GRAMD1A, GRAMD1B, GRAMD2A, GRAMD2B, GRAMD4, GRAP2, GRB10, GRB2, GRB7, GREB1, GREP1, GRHL1, GRHL3, GRHPR, GRIA1, GRIA3, GRID2, GRID2IP, GRIFIN,
GRIK4, GRIK5, GRIN2A, GRIN2B, GRINA, GRIP1, GRIP2, GRIPAP1, GRK2, GRK5-AS1, GRK6, GRM2, GRM4, GRM6, GRM7, GRM8, GRPEL2, GS1-24F4.2, GSAP, GSDMA, GSDMB, GSDME, GSG1, GSK3B, GSN,
GSTCD, GSTK1, GSTM2, GSTM3, GSTM5, GSTO2, GSTT4, GSTZ1, GTF2F2, GTF2H4, GTF2IP15, GTF2IRD1, GTF3C1, GTF3C2, GTF3C2-AS1, GTF3C3, GTPBP1, GTPBP3, GTPBP6, GTSF1, GTSF1L, GUCA1A, GUCA2B, GUCD1, GUCY1B2,
GUK1, GUSB, GUSBP11, GUSBP5, GYS1, GZF1, H1-9P, H2AC1, H2AC21, H2BC1, H2BP6, H3-3A, H3-5, H3C9P, H3P1, H3P19, H3P34, H6PD, HABP2, HABP4, HADH, HADHA, HAGH, HAL, HAO2,
HAPLN1, HAPLN2, HAPLN4, HARBI1, HAS1, HAS2-AS1, HAUS8, HAVCR1, HAX1, HBEGF, HBS1L, HCG22, HCG9, HCK, HCRT, HDAC1, HDAC11, HDAC1P2, HDAC3, HDAC4, HDAC5, HDAC6, HDAC7, HDAC9, HDDC2,
HDGF, HDGFL2, HDGFL3, HDHD3, HDLBP, HEBP1, HECW1, HECW2, HEG1, HEPACAM, HERC1, HERC2, HERC3, HERPUD2, HEXA, HEY1, HGS, HHAT, HHATL, HHEX, HHIPL1, HHIPL2, HHLA1, HIBCH, HIC1,
HID1, HIF1AN, HIF3A, HIGD2A, HINFP, HINT1, HIPK4, HIRA, HKDC1, HLA-DMA, HLA-DMB, HLA-DOA, HLA-DPA1, HLA-DQB1, HLA-DRA, HLA-J, HLA-V, HLA-Z, HLF, HM13, HM13-IT1, HMCN1, HMGB1P23, HMGB1P33, HMGB1P49,
HMGB3P22, HMGCL, HMGCLL1, HMGCS1, HMGXB3, HMOX1, HNF1A, HNF1A-AS1, HNF4A, HNRNPA1, HNRNPA1L2, HNRNPA1P49, HNRNPD, HNRNPDL, HNRNPH1, HNRNPH3, HNRNPLL, HNRNPM, HNRNPU, HOGA1, HOMER3, HOOK2, HOOK3, HOTAIR, HOTAIRM1,
HOXA-AS3, HOXA13, HOXA2, HOXA3, HOXB1, HOXB6, HOXB9, HOXC-AS2, HOXC6, HOXD11, HP, HP1BP3, HPCAL1, HPN, HPN-AS1, HPS1, HPS4, HPS5, HPS6, HPSE, HPX, HR, HRC, HRG, HRH1,
HRH2, HRH3, HROB, HS1BP3, HS2ST1, HSD11B1L, HSD17B1, HSD17B12, HSD17B2, HSP90AB1, HSP90AB3P, HSPA2, HSPE1P26, HSPG2, HTATIP2, HTD2, HTR1A, HTR2A-AS1, HTR3E, HTRA2, HVCN1, HYDIN, HYI, HYOU1, IARS1,
ICA1, ICAM4-AS1, ICAM5, IDE, IDH1, IDH1-AS1, IDH2, IDH3B, IDS, IFFO1, IFI27, IFITM1, IFITM10, IFNAR1, IFT122, IFT172, IFT20, IFT25, IFT38, IFT46, IFT74, IFT80, IGDCC3, IGDCC4, IGF2BP1,
IGF2R, IGFBP5, IGFBP6, IGFL1, IGFL1P2, IGFL2, IGFL4, IGFN1, IGHD2-15, IGHD2-2, IGHD2-8, IGHV3-35, IGKC, IGKV2D-40, IGLC3, IGLC7, IGLL1, IGLL3P, IGLV1-50, IGLV3-10, IGLV3-16, IGLV3-21, IGLV3-22, IGLV3-27, IGLV4-3,
IGLV9-49, IGLVI-70, IGLVV-58, IGLVVII-41-1, IGSF22, IGSF23, IGSF9, IKBKB, IKBKG, IKZF4, IL10, IL11, IL11RA, IL12A, IL12B, IL12RB1, IL15, IL15RA, IL16, IL17B, IL17RC, IL17RD, IL17RE, IL18BP, IL1B,
IL1R1, IL1R2, IL1RAP, IL20RB, IL23A, IL23R, IL27RA, IL2RA, IL2RB, IL2RG, IL3, IL32, IL36RN, IL38, IL40, IL4I1, IL4R, IL6R, IL7, IL7R, IL9RP6, ILDR1, ILF2, ILF2P1, ILF3,
ILKAP, ILRUN-AS1, IMPDH1, INAVA, INCENP, INF2, ING4, INHA, INHBA, INHBC, INHBE, INKA2, INMT, INO80E, INPP4A, INPP5A, INPP5D, INPP5K, INPPL1, INSR, INSYN1, INTS1, INTS14, INTS15, INTS6-AS1,
INTS9, IP6K3, IPO13, IPO9-AS1, IQANK1, IQCB1, IQCF3, IQCF4P, IQCF5, IQCF6, IQCH, IQGAP1, IQSEC1, IQSEC2, IQSEC3-AS3, IQSEC3P2, IQUB, IRAG1, IRF3, IRF9, IRGQ, ISCU, ISG20, ISG20L2, ISL2,
ISLR, ISLR2, ISLR2-AS1, ISOC2, IST1, ISX, ITFG1, ITFG2, ITGA10, ITGA3, ITGA5, ITGA7, ITGA9, ITGA9-AS1, ITGAD, ITGAE, ITGAM, ITGAV, ITGB1, ITGB2, ITGB2-AS1, ITGB4, ITGB5, ITGB7, ITIH3,
ITIH4, ITIH5, ITIH6, ITK, ITM2C, ITPA, ITPR1, ITPRIP, ITSN1, IVD, IWS1, IYD, JAG1, JAKMIP1-DT, JAKMIP2, JAM2, JAML, JARID2, JAZF1, JCAD, JMJD4, JMJD7, JOSD2, JPH2, JPH4,
JSRP1, JUP, KALRN, KANK4, KANSL2, KANSL3, KASH5, KAT2A, KAT6B, KATNB1, KAZALD1, KAZN, KCNA2, KCNAB1, KCNAB1-AS1, KCNAB2, KCNB1, KCNC2, KCND1, KCND3, KCND3-AS1, KCNG4, KCNH7, KCNIP1, KCNIP2,
KCNIP2-AS1, KCNJ12, KCNJ14, KCNJ3, KCNK1, KCNK10, KCNK3, KCNK4, KCNK7, KCNMA1, KCNN1, KCNN3, KCNN4, KCNQ1, KCNQ2, KCNQ3, KCNQ4, KCNS1, KCNS2, KCNT1, KCNV1, KCP, KCTD1, KCTD10, KCTD15,
KCTD16, KCTD17, KCTD2, KCTD21-AS1, KDELR1, KDM2B, KDM3A, KDM4B, KDM5B, KDM5C, KEL, KHDC1-AS1, KHK, KHNYN, KHSRP, KIAA0040, KIAA0513, KIAA0753, KIAA0930, KIAA1217, KIAA1614, KIAA1671, KIF17, KIF1A, KIF2B,
KIF2C, KIF3A, KIF3C, KIF5C, KIFC1, KIFC3, KIRREL2, KIZ, KLC1, KLC2, KLC4, KLF11, KLF13, KLF15, KLF7, KLHDC3, KLHDC4, KLHL22, KLHL26, KLHL29, KLHL3, KLHL36, KLHL5, KLHL7, KLK1,
KLK11, KLK12, KLK13, KLK14, KLK15, KLK2, KLK3, KLK4, KLK6, KLK8, KLK9, KLKP1, KLRC1, KLRF2, KLRG1, KLRK1-AS1, KMO, KMT2A, KMT5C, KNCN, KNDC1, KNTC1, KPLCE, KPNA1, KPNB1P1,
KREMEN1, KREMEN2, KRT13, KRT14, KRT16, KRT16P1, KRT16P4, KRT18, KRT18P2, KRT18P55, KRT18P67, KRT33A, KRT5, KRT6B, KRT7, KRT73-AS1, KRT78, KRT79, KRT8, KRT80, KRT82, KRT86, KRT8P36, KRTAP10-1, KRTAP10-12,
KRTAP10-3, KRTAP10-4, KRTAP10-6, KRTAP10-9, KRTAP11-1, KRTAP13-1, KRTAP13-2, KRTAP13-3, KRTAP20-1, KRTAP3-1, KRTAP5-6, KRTAP6-3, KRTAP9-3, KRTAP9-8, KRTCAP2, KSR1, KXD1, KY, KYAT3, L1TD1, L3MBTL1, L3MBTL3, LACTBL1, LAG3, LAMA5,
LAMA5-AS1, LAMB2, LAMTOR4, LAMTOR5-AS1, LANCL2, LARGE-AS1, LARGE1, LARGE2, LARP1, LARP6, LARP7, LAT, LAT2, LBHD2, LBR, LBX1-AS1, LCAT, LCE3A, LCE3D, LCE6A, LCEP2, LCK, LCLAT1, LCMT1, LCN2,
LCN9, LCTL, LDAH, LDB1, LDHC, LDLRAD3, LDLRAD4, LDLRAD4-AS3, LDLRAP1, LEAP2, LEF1, LELP1, LEMD2, LENG9, LETM1, LETMD1, LFNG, LGALS3, LGALS4, LGALS7, LGALS7B, LGALS9, LGI4, LGMN, LGR4,
LHCGR, LHFPL2, LHFPL4, LHFPL7, LHPP, LHX1, LHX5, LHX6, LIF-AS2, LIFR-AS1, LIG1, LIG3, LILRA1, LILRB1, LILRB2, LILRB4, LIM2, LIMA1, LIMCH1, LIMS1, LIN52, LINC-PINT, LINC-ROR, LINC00106, LINC00222,
LINC00276, LINC00290, LINC00294, LINC00301, LINC00304, LINC00309, LINC00445, LINC00452, LINC00466, LINC00484, LINC00487, LINC00489, LINC00500, LINC00536, LINC00538, LINC00552, LINC00592, LINC00619, LINC00658, LINC00659, LINC00838, LINC00839, LINC00841, LINC00856, LINC00861,
LINC00868, LINC00877, LINC00906, LINC00910, LINC00917, LINC00922, LINC00934, LINC00937, LINC00941, LINC00943, LINC00951, LINC00957, LINC00958, LINC00964, LINC00967, LINC00968, LINC00989, LINC01104, LINC01107, LINC01109, LINC01128, LINC01140, LINC01215, LINC01217, LINC01229,
LINC01255, LINC01259, LINC01264, LINC01270, LINC01291, LINC01293, LINC01337, LINC01353, LINC01354, LINC01391, LINC01396, LINC01398, LINC01410, LINC01460, LINC01470, LINC01471, LINC01482, LINC01498, LINC01501, LINC01502, LINC01514, LINC01516, LINC01535, LINC01553, LINC01574,
LINC01581, LINC01585, LINC01605, LINC01627, LINC01635, LINC01648, LINC01671, LINC01681, LINC01696, LINC01721, LINC01726, LINC01732, LINC01743, LINC01744, LINC01756, LINC01762, LINC01797, LINC01805, LINC01823, LINC01830, LINC01833, LINC01837, LINC01844, LINC01871, LINC01872,
LINC01905, LINC01913, LINC01923, LINC01950, LINC01951, LINC01955, LINC01968, LINC01982, LINC01987, LINC01989, LINC01990, LINC02003, LINC02008, LINC02064, LINC02071, LINC02072, LINC02076, LINC02107, LINC02112, LINC02138, LINC02142, LINC02148, LINC02149, LINC02160, LINC02167,
LINC02168, LINC02169, LINC02171, LINC02209, LINC02221, LINC02225, LINC02241, LINC02247, LINC02248, LINC02250, LINC02251, LINC02260, LINC02280, LINC02367, LINC02386, LINC02418, LINC02439, LINC02443, LINC02470, LINC02487, LINC02525, LINC02532, LINC02547, LINC02582, LINC02633,
LINC02688, LINC02716, LINC02731, LINC02744, LINC02809, LINC02841, LINC02846, LINC02868, LINC02875, LINC02889, LINC02900, LINC02906, LINC02930, LINC02931, LINC02954, LINC02955, LINC02957, LINC02961, LINC02984, LINC02985, LINC02997, LINC03021, LINC03036, LINC03042, LINC03078,
LINC03122, LINC03126, LINC03129, LINC03135, LINGO1, LINGO1-AS1, LINGO2, LIPA, LIPC, LIPE, LITAF, LIX1L, LIX1L-AS1, LL22NC01-81G9.3, LLGL1, LMAN1, LMAN2L, LMBR1L, LMBRD2, LMF1, LMLN, LMNB2, LMNTD1, LMNTD2, LMO1,
LMO3, LMO7, LMTK3, LNCMB2, LNCTAM34A, LOC100129276, LOC100130121, LOC100287792, LOC100288123, LOC100288241, LOC100288803, LOC100289479, LOC100418961, LOC100419512, LOC100419700, LOC100419830, LOC100420053, LOC100420127, LOC100420205, LOC100420347, LOC100420534, LOC100421116, LOC100421246, LOC100422106, LOC100422263,
LOC100422418, LOC100422641, LOC100506405, LOC100507384, LOC100859919, LOC100996361, LOC100996660, LOC101927018, LOC101927093, LOC101927188, LOC101927410, LOC101927511, LOC101927551, LOC101927557, LOC101927588, LOC101927687, LOC101927702, LOC101927708, LOC101928093, LOC101928335, LOC101928392, LOC101928565, LOC101928894, LOC101928924, LOC101928965,
LOC101928994, LOC101929305, LOC101929494, LOC101929698, LOC102606466, LOC102723305, LOC102723544, LOC102723566, LOC102723971, LOC103344931, LOC105369147, LOC105369167, LOC105370409, LOC105370997, LOC105371079, LOC105371430, LOC105371574, LOC105371734, LOC105371735, LOC105371773, LOC105371856, LOC105371956, LOC105372266, LOC105372430, LOC105372435,
LOC105372480, LOC105372710, LOC105372725, LOC105373100, LOC105373346, LOC105373411, LOC105373440, LOC105374041, LOC105375070, LOC105375268, LOC105375297, LOC105375759, LOC105375875, LOC105377043, LOC105378209, LOC105378305, LOC105379178, LOC105379327, LOC105379342, LOC107984643, LOC107984948, LOC107985020, LOC107985049, LOC107985433, LOC107985535,
LOC107985579, LOC107985792, LOC107986837, LOC107987282, LOC110467521, LOC122455340, LOC124900226, LOC124900275, LOC124900314, LOC124900316, LOC124900393, LOC124900433, LOC124900463, LOC124900481, LOC124900528, LOC124900530, LOC124900535, LOC124900637, LOC124900838, LOC124900891, LOC124901355, LOC124901405, LOC124901582, LOC124902013, LOC124902101,
LOC124902542, LOC124902595, LOC124902723, LOC124903372, LOC124903523, LOC124903567, LOC124904152, LOC124904686, LOC124904701, LOC124904710, LOC124904795, LOC124904812, LOC124904917, LOC124904963, LOC124904974, LOC124904986, LOC124906141, LOC124906189, LOC124906280, LOC124906346, LOC124906379, LOC124906712, LOC124907880, LOC124907978, LOC283038,
LOC284788, LOC339685, LOC388248, LOC392266, LOC400622, LOC401703, LOC402229, LOC729254, LOX, LOXHD1, LOXL1, LOXL3, LPAR5, LPCAT3, LPCAT4, LPIN1, LPO, LPP, LRCH4, LRCOL1, LRIF1, LRIG2, LRIG2-DT, LRIG3, LRMDA,
LRP1, LRP2, LRP3, LRP4, LRP5L, LRP6, LRP8, LRRC14, LRRC23, LRRC27, LRRC31, LRRC32-AS1, LRRC34, LRRC37A5P, LRRC37A6P, LRRC37B, LRRC3B, LRRC41, LRRC46, LRRC49, LRRC4B, LRRC4C, LRRC51, LRRC73, LRRC74A,
LRRC8A, LRRD1, LRRFIP1, LRRFIP2, LRRIQ3, LRRK1, LRRN4, LRRTM1, LRSAM1, LSAMP, LSM7, LSP1, LSR, LST1, LTA, LTA4H, LTAP1, LTB4R, LTBP1, LTBP2, LTBP3, LTBP4, LTBR, LTN1, LUZP2,
LY6E, LY6G6D, LY6K, LY9, LYG2, LYNX1, LYPD3, LYPD4, LYPD5, LYPD6B, LYZL6, LZTR1, LZTS2, LZTS3, M1AP, M6PR, MACF1, MACROD2, MACROH2A1, MAD1L1, MAFA-AS1, MAFF, MAFK, MAFTRR, MAG,
MAGEA4, MAGEA4-AS1, MAGED2, MAGI1, MAGI2, MAGI2-AS3, MALAT1, MAMDC2, MAMSTR, MAN1C1, MAN2A2, MAN2B1, MAN2B2, MAN2C1, MAP1LC3A, MAP2K2, MAP3K11, MAP3K12, MAP3K14, MAP3K19, MAP3K2, MAP3K2-DT, MAP3K20-AS1, MAP3K3, MAP3K6,
MAP3K7CL, MAP3K8, MAP3K9, MAP4, MAP4K1, MAP4K1-AS1, MAP4K2, MAP4K3, MAP4K4, MAP6D1, MAP7, MAPK10, MAPK3, MAPK7, MAPK8IP1, MAPK9, MAPKAP1, MAPKAPK3, MAPRE3, MARCHF10, MARCHF10-AS1, MARCHF4, MARCHF6, MARCHF8, MARCHF9,
MARCKS, MARCO, MARF1, MARK2, MARK4, MARS1, MARVELD1, MARVELD3, MASP1, MAST2, MATCAP1, MATCAP2, MATN4, MB, MBD1, MBD2, MBD6, MBL1P, MBL3P, MBP, MCC, MCEMP1, MCF2L2, MCM2, MCM4,
MCM5, MCOLN1, MCOLN2, MCRIP1, MDC1, MDC1-AS1, MDFI, MDGA1, MDS2, MEA1, MEAK7, MECOM-AS1, MECP2, MED10, MED12, MED14, MED15, MED24, MED25, MED28P6, MED30, MED6, MEF2C, MEGF10, MEGF11,
MEGF8, MEI1, MEIKIN, MEIS1, MEIS1-AS2, MEIS3, MELK, MEN1, MEPCE, Metazoa_SRP, METRNL, METTL17, METTL22, METTL25B, METTL4, METTL5, METTL5P2, METTL6, MFAP3, MFAP4, MFAP5, MFGE8, MFHAS1, MFNG, MFRP,
MFSD11, MFSD2A, MFSD2B, MGAT3, MGAT3-AS1, MGAT5, MGAT5B, MGLL, MGP, MGRN1, MGST3, MIA3, MIAT, MICA, MICAL1, MICAL2, MICAL3, MICALL2, MICB, MICOS13, MIDEAS, MIEF1, MIER2, MIGA2, MIIP,
MINCR, MINDY3, MINK1, MIOS, MIP, MIR10B, MIR1179, MIR1231, MIR124-1HG, MIR124-2HG, MIR125A, MIR1260B, MIR1268B, MIR1269B, MIR1271, MIR129-2, MIR139, MIR141, MIR142HG, MIR1470, MIR1471, MIR151A, MIR153-1, MIR182, MIR190B,
MIR1910, MIR193BHG, MIR199B, MIR200C, MIR2276, MIR22HG, MIR3124, MIR3125, MIR3131, MIR3150A, MIR3151, MIR3154, MIR3159, MIR3178, MIR3192, MIR3193, MIR3201, MIR324, MIR342, MIR3659, MIR3667HG, MIR378B, MIR378D1, MIR378D2HG, MIR378G,
MIR382, MIR422A, MIR4259, MIR4266, MIR4277, MIR4289, MIR4290, MIR4296, MIR4302, MIR4316, MIR4317, MIR4324, MIR4325, MIR4418, MIR4428, MIR4429, MIR4432HG, MIR4433B, MIR4436A, MIR4452, MIR4457, MIR4476, MIR4480, MIR4514, MIR4520-1,
MIR4520-2, MIR4530, MIR4531, MIR4535, MIR454, MIR4632, MIR4646, MIR4656, MIR4667, MIR4676, MIR4685, MIR4697HG, MIR4701, MIR4706, MIR4729, MIR4736, MIR4752, MIR4777, MIR4778, MIR486-2, MIR499B, MIR5002, MIR5088, MIR5089, MIR5100,
MIR520B, MIR539, MIR548I2, MIR548L, MIR5584, MIR5586, MIR5682, MIR5705, MIR583HG, MIR589, MIR6071, MIR6077, MIR609, MIR6124, MIR615, MIR6165, MIR633, MIR670, MIR6722, MIR6729, MIR6735, MIR6767, MIR6780A, MIR6782, MIR6783,
MIR6792, MIR6802, MIR6803, MIR6804, MIR6809, MIR6823, MIR6830, MIR6833, MIR6851, MIR6860, MIR6862-2, MIR6879, MIR6880, MIR6882, MIR6893, MIR6895, MIR762, MIR769, MIR7702, MIR8052, MIR8059, MIR8065, MIR8079, MIR8081, MIR8088,
MIR877, MIR885, MIR889, MIR9-1HG, MIR9-3HG, MKLN1, MKNK1, MKRN2OS, MLF1-DT, MLKL, MLLT6, MLPH, MLST8, MLXIP, MLXIPL, MME, MMEL1, MMEL1-AS1, MMP14, MMP19, MMP26, MMP27, MMRN2, MMS19, MNMIP1,
MNT, MOB2, MOB3C, MOBP, MOK, MON1B, MORC2, MORF4L1, MOSMO, MOV10, MOXD1, MPEG1, MPHOSPH10P1, MPHOSPH9, MPO, MPP2, MPP3, MPP7, MPPE1, MPPED1, MPPED2, MPRIP, MPST, MPV17, MRC2,
MREG, MRGPRX11P, MRM2, MROH1, MROH2A, MROH7, MROH7-TTC4, MRPL10, MRPL11, MRPL2, MRPL20-AS1, MRPL24, MRPL28, MRPL33, MRPL35P2, MRPL37, MRPL38, MRPL43, MRPL55, MRPL9, MRPS14, MRPS2, MRPS21P7, MRPS21P8, MRPS22,
MRPS28, MRPS36P3, MRPS5, MRPS6, MRS2P1, MRTFB, MS4A1, MS4A18, MS4A3, MS4A6A, MSANTD4, MSC-AS1, MSH5, MSH6, MSI2, MSL2, MSRB1, MSRB2, MSRB3, MST1L, MST1R, MT-CO3, MT-CYB, MT-ND2, MT-ND3,
MT-ND5, MT-ND6, MT-TA, MT-TC, MT-TE, MT-TG, MT-TH, MT-TI, MT-TL2, MT-TM, MT-TN, MT-TP, MT-TS2, MT-TT, MT-TY, MT1A, MT4, MTA2, MTATP6P18, MTATP6P2, MTATP6P4, MTBP, MTCH1, MTCL1, MTCL2,
MTCO1P29, MTCO1P35, MTCO1P6, MTCO2P11, MTCO2P29, MTCO3P12, MTCO3P13, MTCO3P18, MTCO3P22, MTCO3P31, MTCO3P35, MTCO3P41, MTCO3P43, MTCYBP10, MTCYBP11, MTCYBP16, MTCYBP18, MTCYBP19, MTCYBP21, MTCYBP22, MTCYBP28, MTCYBP34, MTCYBP35, MTCYBP7, MTCYBP8,
MTCYBP9, MTERF4, MTFR1, MTFR1L, MTG2, MTHFD1, MTHFSD, MTMR11, MTMR4, MTND2P14, MTND3P20, MTND3P6, MTND5P11, MTND6P12, MTND6P19, MTND6P3, MTND6P32, MTND6P4, MTND6P6, MTOR, MTOR-AS1, MTREX, MTSS1, MTSS2, MTX1,
MTX1LP, MUC1, MUC12, MUC13, MUC16, MUC17, MUC20, MUC21, MUC3A, MUC5B-AS1, MUC6, MUCL3, MUS81, MVB12B, MVK, MVP, MXD4, MXI1, MYADML, MYB, MYBBP1A, MYBPHL, MYC, MYCBPAP, MYEOV,
MYG1, MYH11, MYH14, MYH3, MYH6, MYH7, MYHAS, MYL12B, MYL2, MYL3, MYL5, MYL6, MYL6B-AS1, MYLK, MYLK2, MYLK3, MYO10, MYO15A, MYO15B, MYO18A, MYO18B, MYO19, MYO1A, MYO1C, MYO1D,
MYO1F, MYO3A, MYO7A, MYO7B, MYO9A, MYOCOS, MYOD1, MYOF, MYOM2, MYOM3, MYOZ3, MYPN, MYT1L, MYZAP, MZB1, MZF1, N4BP1, NAA40, NAA60, NAAA, NABP2, NACC2, NADK2, NADK2-AS1, NAGK,
NAGLU, NAGPA, NAGPA-AS1, NAP1L5, NAPA, NAPG, NAPRT, NARF, NAT1, NAT10, NAT8, NAT9, NAV1, NBEA, NBEAL2, NBEAP4, NCALD, NCAM1, NCAPD2, NCAPG2, NCDN, NCF2, NCF4, NCK1, NCKAP1,
NCKIPSD, NCMAP, NCOA1, NCOA6, NCOR2, NCR2, NCR3, NCSTN, NDNF, NDRG1, NDRG2, NDRG3, NDRG4, NDST1, NDST2, NDUFA3, NDUFA6-DT, NDUFAF2, NDUFAF6, NDUFB11, NDUFB2, NDUFB3, NDUFB4P10, NDUFB9, NDUFS2,
NDUFS8, NDUFV1, NDUFV1-DT, NEAT1, NECAB2, NECAB3, NECAP1, NECTIN1, NECTIN1-AS1, NECTIN2, NECTIN4, NEDD4L, NEFHP1, NEFM, NEK3, NEK8, NELFCD, NELL1, NEMP2, NEPRO-AS1, NEURL1, NEURL4, NEUROD1, NEUROD2, NEUROD4,
NEXMIF, NEXN, NFASC, NFAT5, NFATC1, NFE2L1, NFE2L1-DT, NFIA, NFIX, NFKB1, NFKB2, NFKBIB, NFX1, NGEF, NHEJ1, NHERF1, NHERF2, NHSL2, NHSL3, NIBAN2, NIBAN3, NIF3L1, NIFK, NIFKP6, NIN,
NINJ2, NINJ2-AS1, NIP7, NIPAL2, NISCH, NKAIN3, NKTR, NKX2-5, NLGN2, NLN, NLRC3, NLRC5, NLRP1, NLRP11, NLRP4, NLRP6, NLRX1, NME2, NMRK1, NMT1, NMUR1, NNMT, NOBOX, NOC4L, NOD2,
NODAL, NOL10, NOL3, NOL8, NOP16, NOP2, NOP53, NOP53-AS1, NOP56, NOS1, NOS2P3, NOS3, NOSIP, NOSTRIN, NOTCH3, NOTCH4, NOX4, NPAS2, NPAS4, NPHP3, NPHP3-ACAD11, NPHP4, NPHS1, NPIPB2, NPLOC4,
NPM2, NPR1, NPR2, NPR3, NPY6R, NR1H2, NR1H3, NR1I2, NR2C2, NR2E1, NR3C1, NR4A1, NRBP1, NRCAM, NREP, NRG1-IT1, NRG3-AS1, NRGN, NRIP1, NRIP3-DT, NRL, NRP1, NRP2, NRSN2, NRXN1,
NRXN2, NRXN3, NSD2, NSD3, NSF, NSMCE1-DT, NSRP1, NSUN4, NSUN7, NT5C3B, NT5DC2, NT5DC4, NTAN1, NTF4, NTRK1, NTRK3, NTSR1, NUCB1, NUCB1-AS1, NUCB2, NUCLEOLIN, NUDCD3, NUDT14, NUDT16L2P, NUDT17,
NUDT5, NUFIP1, NUFIP2, NUMA1, NUMBL, NUP133, NUP155, NUP205, NUP210L, NUP210P1, NUP214, NUP85, NUP93, NUTM2D, NXF1, NXF3, NXN, NXNL2, NXPH1, NXPH4, NYAP1, NYX, OAF, OAS3, OAT,
OAZ1, OAZ2, OAZ3, OBP2A, OBSCN, OBSL1, OCA2, OCIAD1, OCLN, ODAD1, ODAD2, ODF2L, OGA, OGDHL, OGFOD3, OGG1, OLFM1, OLFM2, OLFML2B, OLFML3, OLIG3, OLMALINC, OPA1, OPALIN, OPN4,
OPN5, OPRK1, OPRM1, OR10AH1P, OR10G2, OR10H1, OR10H2, OR11A1, OR13A1, OR13C2, OR1E3, OR1L6, OR1N2, OR2H1, OR2M3, OR2V1, OR3A4P, OR4D2, OR4T1P, OR51C1, OR51D1, OR51E1, OR51F2, OR51H2P, OR51M1,
OR52J1P, OR52W1, OR5S1P, OR6N1, OR6V1, OR7C1, OR8T1P, OR9A4, OR9I3P, OR9L1P, ORMDL3, OS9, OSBPL10, OSBPL5, OSBPL7, OSCAR, OSCP1, OSER1, OSER1-DT, OSGEP, OSGEPL1, OSGEPL1-AS1, OSM, OSR2, OSTM1,
OTOF, OTOG, OTOS, OTP, OXLD1, OXR1, P2RX3, P2RX6, P2RX7, P2RY6, P3H1, P3H2, P3H3, P3H4, P4HA2-AS1, PABIR2, PABIR3, PABPC1L, PABPC4, PABPN1L, PACS1, PACSIN2, PAF1, PAFAH2, PAGR1,
PAH, PAK1, PAK2, PALLD, PALM, PALS2, PAM, PAN2, PANK2, PAPLN, PAPOLB, PAQR5-DT, PARD3, PARD3B, PARLP1, PARP10, PARP12, PARP3, PARVA, PARVB, PARVG, PASK, PATJ, PATL2, PAX2,
PAX3, PAX5, PAX6, PAX8, PAX8-AS1, PBOV1, PBX1, PBX2, PC, PCA3, PCAT7, PCBP1-AS1, PCBP2, PCBP3, PCBP4, PCDH1, PCDH10, PCDH10-DT, PCDH7, PCDH8, PCDHAC2, PCGF1, PCGF2, PCID2, PCK2,
PCLAF, PCMTD2, PCNT, PCNX1, PCNX2, PCOLCE, PCP4L1, PCSK6, PCSK7, PCYT1A, PCYT2, PDAP1, PDCD2, PDCL3, PDCL3P6, PDE11A, PDE1B, PDE2A, PDE4A, PDE4B, PDE4C, PDE4D, PDE6B, PDE6C, PDE6H
